GO term: L-glutamate N-acetyltransferase activity, acting on acetyl-CoA as donor
Species: Xenopus tropicalis
Database: Gene Ontology annotations
Description: Catalysis of the reaction: L-glutamate + acetyl-CoA = N-acetyl-L-glutamate + CoA + H+.
Identifier: GO:0004042
Synonyms: acetyl-CoA:L-glutamate N-acetyltransferase activity
Parent terms: is a L-amino-acid N-acetyltransferase activity
Aspect: molecular function
Evidence codes: IBA biological aspect of ancestor; IEA electronic annotation

Genes annotated directly (2):
- nags (N-acetylglutamate synthase): enables, IEA
- stag1 (STAG1 cohesin complex component): enables, IBA
